Organism: Homo sapiens
Source: Probes & Drugs

Targets (9):
- ALDH1A1 (aldehyde dehydrogenase 1 family member A1): biochemical pActivity 4.5
- KMT2A (lysine methyltransferase 2A): biochemical pActivity 4.6
- LMNA (lamin A/C): biochemical pActivity 4.7
- MAPT (microtubule associated protein tau): biochemical pActivity 4.57
- MEN1 (menin 1): biochemical pActivity 4.6
- NPC1 (NPC intracellular cholesterol transporter 1): biochemical pActivity 5.25
- PHKA2 (phosphorylase kinase regulatory subunit alpha 2): biochemical pActivity 4.85
- RAB9A (RAB9A, member RAS oncogene family): biochemical pActivity 5.4
- SMN1 (survival of motor neuron 1, telomeric): biochemical pActivity 5.5

Compound: PD232589
